D-serine catabolic process
Saccharomyces cerevisiae S288C, Gene Ontology annotations

The chemical reactions and pathways resulting in the breakdown of D-serine.

Identifier: GO:0036088
Synonyms: D-serine breakdown; D-serine catabolism; D-serine degradation
Parent terms: is a D-amino acid catabolic process
Aspect: biological process
Evidence codes: IBA biological aspect of ancestor; IEA electronic annotation; IMP mutant phenotype

Genes annotated directly (1):
- DSD1 (D-serine ammonia-lyase DSD1): involved in, IMP PMID:17937657; IBA; IEA
